XL228
Homo sapiens, Probes & Drugs

Targets (81):
- LIMK1 (LIM domain kinase 1): biochemical pActivity 5.68
- STK11 (serine/threonine kinase 11): biochemical pActivity 5.51
- IRAK3 (interleukin 1 receptor associated kinase 3): biochemical pActivity 7.1
- EPHA5 (EPH receptor A5): biochemical pActivity 7.09
- TEC (tec protein tyrosine kinase): biochemical pActivity 7.35
- CDK7 (cyclin dependent kinase 7): biochemical pActivity 5.84
- CAMKK2 (calcium/calmodulin dependent protein kinase kinase 2): biochemical pActivity 5.63
- YES1 (YES proto-oncogene 1, Src family tyrosine kinase): biochemical pActivity 6.77
- CDK9 (cyclin dependent kinase 9): biochemical pActivity 5.45
- MAP4K1 (mitogen-activated protein kinase kinase kinase kinase 1): biochemical pActivity 7.82
- FGFR1 (fibroblast growth factor receptor 1): biochemical pActivity 8.05
- HCK (HCK proto-oncogene, Src family tyrosine kinase): biochemical pActivity 5.19
- TNK2 (tyrosine kinase non receptor 2): biochemical pActivity 7.12
- SRC (SRC proto-oncogene, non-receptor tyrosine kinase): biochemical pActivity 6.34
- SLK (STE20 like kinase): biochemical pActivity 6.86
- ERCC2 (ERCC excision repair 2, TFIIH core complex helicase subunit): biochemical pActivity 6.02
- MST1R (macrophage stimulating 1 receptor): biochemical pActivity 5.63
- EPHB4 (EPH receptor B4): biochemical pActivity 6.54
- STK4 (serine/threonine kinase 4): biochemical pActivity 6.64
- EPHA7 (EPH receptor A7): biochemical pActivity 7.77
- AURKA (aurora kinase A): biochemical pActivity 8.52
- TNK1 (tyrosine kinase non receptor 1): biochemical pActivity 8.52
- AAK1 (AP2 associated kinase 1): biochemical pActivity 6.86
- ABL2 (ABL proto-oncogene 2, non-receptor tyrosine kinase): biochemical pActivity 8.1
- RET (ret proto-oncogene): biochemical pActivity 8.05
- CDK16 (cyclin dependent kinase 16): biochemical pActivity 5.98
- PRKD3 (protein kinase D3): biochemical pActivity 5.73
- FLT3 (fms related receptor tyrosine kinase 3): biochemical pActivity 8.3
- MAP2K1 (mitogen-activated protein kinase kinase 1): biochemical pActivity 5.15
- CDK3 (cyclin dependent kinase 3): biochemical pActivity 6.37
- MARK3 (microtubule affinity regulating kinase 3): biochemical pActivity 6.88
- CSNK2A2 (casein kinase 2 alpha 2): biochemical pActivity 5.61
- EPHB6 (EPH receptor B6): biochemical pActivity 7.58
- AURKB (aurora kinase B): biochemical pActivity 8.4
- PRKCA (protein kinase C alpha): biochemical pActivity 5.64
- TBK1 (TANK binding kinase 1): biochemical pActivity 5.95
- PKN1 (protein kinase N1): biochemical pActivity 7.96
- BCR (BCR activator of RhoGEF and GTPase): biochemical pActivity 8.52
- FYN (FYN proto-oncogene, Src family tyrosine kinase): biochemical pActivity 7.64
- MAP4K2 (mitogen-activated protein kinase kinase kinase kinase 2): biochemical pActivity 6.45
- PRKAG1 (protein kinase AMP-activated non-catalytic subunit gamma 1): biochemical pActivity 5.39
- MAP2K2 (mitogen-activated protein kinase kinase 2): biochemical pActivity 5.38
- EPHA1 (EPH receptor A1): biochemical pActivity 8.3
- SIK2 (salt inducible kinase 2): biochemical pActivity 5.75
- ULK3 (unc-51 like kinase 3): biochemical pActivity 6.31
- CDK17 (cyclin dependent kinase 17): biochemical pActivity 8.3
- PLK4 (polo like kinase 4): biochemical pActivity 8.52
- PTK2B (protein tyrosine kinase 2 beta): biochemical pActivity 6.93
- EPHB2 (EPH receptor B2): biochemical pActivity 5.6
- ACVR1 (activin A receptor type 1): biochemical pActivity 8.3
- DDR2 (discoidin domain receptor tyrosine kinase 2): biochemical pActivity 5.3
- STK3 (serine/threonine kinase 3): biochemical pActivity 6.33
- PRKAA1 (protein kinase AMP-activated catalytic subunit alpha 1): biochemical pActivity 6.42
- IGF1R (insulin like growth factor 1 receptor): biochemical pActivity 6.71
- IKBKE (inhibitor of nuclear factor kappa B kinase subunit epsilon): biochemical pActivity 5.86
- EIF2AK1 (eukaryotic translation initiation factor 2 alpha kinase 1): biochemical pActivity 5.48
- MAP3K11 (mitogen-activated protein kinase kinase kinase 11): biochemical pActivity 5.54
- BMP2K (BMP2 inducible kinase): biochemical pActivity 7.85
- PRKD2 (protein kinase D2): biochemical pActivity 5.86
- BMPR1B (bone morphogenetic protein receptor type 1B): biochemical pActivity 6.67
- DDR1 (discoidin domain receptor tyrosine kinase 1): biochemical pActivity 6.66
- MARK2 (microtubule affinity regulating kinase 2): biochemical pActivity 6.71
- PAK4 (p21 (RAC1) activated kinase 4): biochemical pActivity 4.3
- LCK (LCK proto-oncogene, Src family tyrosine kinase): biochemical pActivity 6.78
- PHKG2 (phosphorylase kinase catalytic subunit gamma 2): biochemical pActivity 5.62
- NTRK1 (neurotrophic receptor tyrosine kinase 1): biochemical pActivity 8.22
- EPHA4 (EPH receptor A4): biochemical pActivity 6.78
- INSR (insulin receptor): biochemical pActivity 6.84
- TGFBR1 (transforming growth factor beta receptor 1): biochemical pActivity 6.64
- EPHA2 (EPH receptor A2): biochemical pActivity 7.5
- PTK2 (protein tyrosine kinase 2): biochemical pActivity 7.66
- REP: biochemical pActivity 5.83
- FER (FER tyrosine kinase): biochemical pActivity 6.98
- MAP4K3 (mitogen-activated protein kinase kinase kinase kinase 3): biochemical pActivity 6.28
- MAP4K5 (mitogen-activated protein kinase kinase kinase kinase 5): biochemical pActivity 6.26
- ABL1 (ABL proto-oncogene 1, non-receptor tyrosine kinase): inhibitor; biochemical pActivity 7.85; drug target
- BMPR1A (bone morphogenetic protein receptor type 1A): biochemical pActivity 6.69
- STK10 (serine/threonine kinase 10): biochemical pActivity 6.42
- LYN (LYN proto-oncogene, Src family tyrosine kinase): biochemical pActivity 5.88
- TNIK (TRAF2 and NCK interacting kinase): biochemical pActivity 6.74
- BTK (Bruton tyrosine kinase): biochemical pActivity 4.8
